Set: PMC7753360 F2
Species: Homo sapiens
Database: Enrichr library PFOCR Pathways 2023
Study: PMC7753360
Set type: genes read from a pathway figure of a published paper
Resource: https://pfocr.wikipathways.org/

Genes (12):
- ACLY (ATP citrate lyase)
- APOA1 (apolipoprotein A1)
- CD36 (CD36 molecule (CD36 blood group))
- FAS (Fas cell surface death receptor)
- FASN (fatty acid synthase)
- HMGCR (3-hydroxy-3-methylglutaryl-CoA reductase)
- LDLR (low density lipoprotein receptor)
- LPL (lipoprotein lipase)
- MTOR (mechanistic target of rapamycin kinase)
- SCD (stearoyl-CoA desaturase)
- TG (thyroglobulin)
- VLDLR (very low density lipoprotein receptor)
